# death receptor activity

Organism: Homo sapiens
Source: Harmonizome dataset GO Molecular Function Annotations 2015
Set type: molecular function

Combining with an extracellular messenger (called a death ligand), and transmitting the signal from one side of the plasma membrane to the other to initiate apoptotic or necrotic cell death. (Gene Ontology, GO_0005035)

Genes (11):
- EDA2R (ectodysplasin A2 receptor)
- NGFR (nerve growth factor receptor)
- TNFRSF10A (TNF receptor superfamily member 10a)
- TNFRSF11A (TNF receptor superfamily member 11a)
- TNFRSF14 (TNF receptor superfamily member 14)
- TNFRSF18 (TNF receptor superfamily member 18)
- TNFRSF19 (TNF receptor superfamily member 19)
- TNFRSF1A (TNF receptor superfamily member 1A)
- TNFRSF1B (TNF receptor superfamily member 1B)
- TNFRSF25 (TNF receptor superfamily member 25)
- TNFRSF4 (TNF receptor superfamily member 4)

Link: http://amigo.geneontology.org/amigo/term/GO:0005035
